Set: NCI-H747
Species: Homo sapiens
Database: Harmonizome dataset Sanger Dependency Map Cancer Cell Line Proteomics
Description: cell line derived from Colorectal Carcinoma Metastasis (Cell Model Passports, SIDM00778)
Link: https://cellmodelpassports.sanger.ac.uk/passports/SIDM00778
Set type: cell line
Association: gene-cell line associations by differential expression of genes across cell lines
Measurement: protein expression by mass spectrometry

Higher abundance (98):
TFG NDUFAB1 DDA1 VCPIP1 SNX12 CHMP4BP1 AGFG2 ADIRF LASP1 GDA LZTFL1 CHMP1A ZNF692 EIF6 DNAAF10 SCRN1 CNOT6L TSSC4 DPY30 RAD23B FH CRIPT CALCOCO1 INIP CD46
BAIAP2 PTPRK GIPC1 TJP2 LOC105371242 APP LNPEP DBNL HDGF TMEM106B ANXA9 OGFR CD59 ZNF185 ATP6V1F ARK2N EPB41L1 FAM120A FMR1 TTC27 PYGO2 TAF10 MRGBP PFDN4 TMEM123
TXN NMRAL1 GSTM3 SIKE1 IGBP1 LOC105373020 KHDRBS3 BLOC1S3 CCDC6 CAPN1 RPRD1B BRINP2 FKBP15 FAM117B CAST PPL C1orf116 BCL2L1 TPD52L2 SDC4 HMMR TRBV7-6 XPOT PCDH1 CSTF2
YWHAB GSTM4 IL13RA1 PSAP CTTN CLTB KRT80 SF3B4 CNOT12 CYB5B SERINC5 CROCC APLP2 COASY LRRC7 RICTOR MRRF URM1 CHMP4B ZCCHC8 MED10 PXN DPYSL4

Lower abundance (98):
AARS2, ABHD16A, ACADM, ACP6, AFG2B, AFG3L2, AMDHD2, APOO, ATP6V1D, AURKB, BASP1, BLOC1S1, CDC23, CDH17, CETN3, COG3, CRB2, CWC22, DNTTIP1, EIF1B, EIF4E2, ELP3, ENGASE, FAM76B, GGH,
GLYCTK, GNL2, GUF1, H6PD, HK1, HNRNPA1, HOXA10, IDH3A, IDH3B, IFITM3, IMMP2L, INTS1, ITGB8, KIF2C, KNSTRN, LAMB1, LMAN1, LOC102724978, LOC105373349, LOC105374084, LOC105377427, LOC440792, MRGPRG-AS1, MRTO4, MT-ATP8,
MYH11, NDC1, NME3, NUSAP1, PCNT, PDE12, PGS1, PNO1, POSTN, PPM1A, PRKAG1, PSPC1, PTDSS2, PTGR3, PTPRS, RAPGEF2, RELL1, RPL15P19, RPP38, RSL24D1, SACM1L, SCLY, SENP3, SERPINA1, SLC25A6,
SLC37A2, SMARCD1, SMC6, SPRR3, SPTLC2, STAG1, STXBP5, TBCD, TCEAL3, TFAP4, TMED5, TNPO3, TOP2B, TRIM26, TSLIG1, TTTY16, TXLNG, TYMP, ULBP2, USP14, UVRAG, ZC3H7A, ZKSCAN1
